# HOXB8 (homeobox B8)

Organism: Homo sapiens
Source: ChEA3 tissue library, breast
Content: genes co-expressed with the factor in samples of this tissue

Co-expressed genes (300):
HOXB6, HOXB5, HOXB9, HOXB4, MYRF, FOXG1, RP11-480G7.2, RP11-777B9.1, MTCO1P55, RP5-1065J22.4, RP11-434D2.9, EN2, FAM169A, HOXB3, ALX1, ZNF79, OR1AC1P, GPR151, ITGB1BP2, HOXD11, ZIC5, CFAP276, RP11-485B17.5, DRC9, PURG,
MSH4, RP11-751K21.1, TLE4, CTB-180A7.8, MTATP6P15, TMOD4, MPI, ZIC2, CICP16, CDH17, IGHVII-1-1, SLC10A5, BSN, NDUFS7, FAM217A, CCDC138, ASIP, ZNF326, CD8B2, CCDC17, SP9, ZCCHC18, CAND2, TRNAU1AP, NKX6-1,
HOXB7, OR4A14P, KIF7, C6orf52, HOXA10, DBIP2, RPL15P4, RP13-644M16.5, AOC2, PAX6, PLBD1, RP1-313L4.4, RSPO4, BRAT1, MAP3K12, MTNR1A, ALPK2, EYA4, CSPG5, KLB, RP11-11A9.1, IPO9, TMEM240, HOXD4, REM2,
CDCA7, CENPV, CNIH2, ALDH1A1, GNAI1, ITM2C, RAB6B, GPR119, KDELR3, OR7E154P, DHDDS, PHOX2A, IGLVI-38, SLFNL1, KRABD2, CDH16, SALL1, TMED6, TEX44, QRFP, COL26A1, WDR38, VPS37D, YPEL4, RP5-1099C19.2,
PLS3, ACTL7A, KCNV2, CIBAR1P1, RP11-368M16.6, LEAP2, PITX3, SOX21, IFNA5, RP4-620E11.5, PPY, CNN2P1, RP11-12D5.3, TSEN15P3, AC016696.1, MYO1H, TOMM22P3, SYF2P1, RP11-347H15.6, RP1-144C9.2, FTLP16, RP11-183E24.1, WBP1LP11, PRSS3P5, IGHV3-54,
RP11-113D6.3, RP11-788A1.1, RP11-457P14.6, OR10B1P, RPL12P40, RPL30P6, ZACNP1, CTBP2P3, CCM2L, KRTAP12-4, RP11-158C21.2, RP4-593M8.1, RP11-643N23.2, RP5-1014O16.1, CFAP141, KRTAP9-12P, RPL12P45, OR7A10, HTR1A, KRT18P14, AC006326.3, RP11-758I14.2, OR5F2P, DEFA5, FKBP4P8,
RP11-566K19.8, RPN1, SDHCP1, SLC6A18, JPH3, SLC22A11, H1-7, OR7E97P, HAUS6, RP11-136I13.1, SLC66A2P1, NAP1L4P2, AC114783.1, ZNF833P, ALG1L12P, TRBV29OR9-2, RRH, OR51A5P, OR10H5, RPL6P2, IL27, CLIC4P3, PSMA3P1, PCDHB2, RPL23AP3,
C11orf87, RP11-328P23.2, METTL21C, HMGN2P21, OR2J3, TMEM59L, RP6-29D12.2, KRTAP10-12, KRT3, LNP1, CFL1P8, CLRN3, PDPN, POU3F3, RP11-139E19.2, PRM3, KRT35, RP11-350E12.5, OR13J1, PSMC3IP, CHCHD4P5, GSTM2P1, OR6C75, TNFRSF8, GPHB5,
SAXO1, GEMIN8P3, CD300C, OR5M3, ASB14, RPSAP70, MTND4P8, TRGV5P, ABC12-47964100C23.1, FKBP4P7, TSEN2P1, GAL3ST1, PRM2, TMEM38A, PHKA1P1, SIRAL1, RPL12P18, ETV5, PCDHB4, LETM1P2, STOML1, GLRA4, RP11-629P16.1, BTBD18, AC005255.6,
ADGRB2, DEFT1P, GK2, REEP2, PHF6, RP11-832N8.1, RP4-673D20.3, CYCSP44, RPL23AP83, FGF20, QKI, BANF1P2, OR2AG2, LINC02693, SNX32, PCDHB7, RPL17P35, MYBPC3, ERVW-2, RPL39P40, CIB2, SMAD6, DEFA6, RP11-216M21.8, RP11-535I24.2,
RP11-501C14.7, SLC29A4P1, KIF4B, RP11-203L2.3, PAICSP2, RUNDC3B, LCN8, LRRC3C, AIRIM, OR6L1P, OR7H1P, PRRX2, C20orf202, EIF5P2, RPL36AP33, SLC5A11, TRBV7-2, CCDC181, TCEA1P4, HOXA9, OR7E19P, TMEM255A, RNF2P1, RP11-320P11.1, RP11-160N1.8,
RP11-388E23.3, ZNRF4, TRBV10-3, PEG10, PPP2R2B, ESPNL, RP11-287D1.3, RNF32, AC006014.8, CHCT1, MED17, GS1-388B5.3, NEK2, RP11-555K2.2, TNP2, SMIM10, ATP6V1E1P1, CYCSP40, SLC25A5P9, FAM25BP, MAPKAPK5P1, SPATA31F3, CDRT15, RP11-561N12.5, DPF1
